Transcription factor: HOXC5 (homeobox C5)
Species: Homo sapiens
Database: ChEA3, ARCHS4 co-expression library
Content: the 300 genes whose expression follows the factor's most closely across public RNA-seq samples

Co-expressed genes (300):
TSFM, HOXC4, HOXC6, HOXB5, HOXB8, HOXD3, DYNC2I2, HOXB6, SLC25A5P3, HOXB3, HOXB9, SAMD11, HOXA4, HOXC10, HOXA5, HOXC9, HOXD4, OR52U1P, HOXA3, MRPL24, PPP1R14B, CDKN2A, HOXD9, UBE2S, AKT1S1,
EIF5A, ATAD3A, CDH24, SAPCD2, RPL37, SNRPB, RPL22L1, HOXB4, MRPL12, RPUSD1, HOXC11, PPIA, NME2, MYO1C, SRM, PRICKLE4, SLC25A10, TRAP1, U2AF2, SLC4A2, PRELID1, POLR3H, TRIP6, LRRC59, SLC1A5,
PHB2, LSM4, LMNB2, PFDN2, UBE2M, FOXM1, ADRM1, CDK16, PTMS, NOC2L, GADD45GIP1, PA2G4, RPS8, HDGF, XRCC6, IRAK1, SENP3, LRFN4, RPS17, AHCY, ZNF664, RANBP1, CCT3, SEC61G, EIF4G1,
AP1S1, SLC5A7, SORD, RPS13P2, SYDE1, ZMYND19, PSMD2, CBX8, PHB1, PDAP1, PRPF19, CCDC86, ACTN4, CHCHD10, PYCR1, HOXD10, NAA10, PKN3, SF3B4, ANKRD52, FKBP4, HOXA1, RECQL4, PSMD8, MYBBP1A,
RPL12, E2F1, CNOT12, B4GALT2, MRPS34, KDELR1, PES1, GIPC1, SNAPC4, SLC2A4RG, RUVBL2, C1QBP, MTA1, CENPB, POLD2, ARHGDIA, RPL7A, CDC20, MAZ, TRIM28, SSRP1, RHOD, NFIC, RAI1, ZNF598,
AURKAIP1, SLC25A1, VARS1, TUBG1, NELFB, WIZ, FKBP10, NME1, CRTAP, TRIP13, SCRIB, ZDHHC8, ZNF703, ZNF768, PRRC2A, CDKN2C, HNRNPAB, ALYREF, NACC1, FGFRL1, TUFM, MRPL37, PLXNA1, CLUH, PAX2,
TK1, DUS1L, HOXC13, SHC1, MDH2, DVL1, AKT1, WDR5, USP5, GANAB, YBX1, NT5DC2, RPL8, CTDSP2, IPO4, PTPA, FBXL19, EIF3B, LZTS2, YKT6, RITA1, RPL27, CYC1, POLR2L, TRAF7,
NME1-NME2, HSPBP1, IQGAP3, RNF40, ARPC1A, CD151, NPM3, UBA1, FBLN5, MEA1, ENTR1, DDX54, RPS2, TNPO2, HDLBP, HNRNPUL1, ATN1, PKMYT1, NHERF2, CARM1, PSMD3, HOXD11, HOXB7, FOXD1, NXPH4,
DND1, GOLGA2P7, DHFR, MLF2, INTS1, BOP1, SH3GL1, SLIT3, KIRREL1, H2AX, CCT6A, TFAP2A, HOXC8, HSD17B10, JAG2, XPOT, MRPS2, LARP1, COMT, KDELR2, ERF, EEF2, COX5A, ALG3, MRPL11,
GARS1, TMEM132E, POP7, TTLL12, SPR, ZNF503, DDX56, TUBB4B, PRKCSH, MXRA8, MAST2, GCN1, TUBB6, RAD23B, ACOT7, SNRPA, GTF3C1, PIK3R2, PGP, L1CAM, RHOC, ICMT, RNF187, UBE2T, TROAP,
PPDPF, PPP5C, NLE1, CAD, SZRD1, FSCN1, MAGEA3, RCC1, SIGMAR1, NCLN, POFUT1, TSSK5P, SCAF1, PCOLCE, DCXR, SCARF2, TWIST1, PRRC2B, CSNK1E, DDTL, PAK4, RAB1B, KPNB1, PSMA7, NETO1,
PKM, KIF7, EBNA1BP2, POLR2F, PDCD5, KAZALD1, CLPTM1L, UBQLN4, TNFRSF12A, CHERP, LBX1, PLOD3, AP2S1, PHOX2A, ABL1, KIF26A, FAM168B, PTGES2, RPL4, CCT7, FUS, SRSF9, MYBL2, MRPS12, MAPK12
